GO term: transcription factor TFIIK complex
Species: Aspergillus nidulans FGSC A4
Database: Gene Ontology annotations
Description: A transcription factor complex that forms part of the holo TFIIH complex. In Saccharomyces/human, TFIIK contains Ccl1p/Cyclin H, Tfb3p/MAT1 and Kin28p/CDK7.
Identifier: GO:0070985
Synonyms: TFIIK complex
Parent terms: is a RNA polymerase II transcription regulator complex; part of transcription factor TFIIH holo complex
Aspect: cellular component
Evidence codes: IBA biological aspect of ancestor; IEA electronic annotation

Genes annotated directly (2):
- ANIA_02211 (TFIIH complex kinase subunit CCL1): part of, IBA
- kin28 (TFIIH complex serine/threonine-protein kinase subunit KIN28): part of, IBA; IEA
